N-acetylglucosamine biosynthetic process
Pseudomonas aeruginosa PAO1, Gene Ontology annotations

The chemical reactions and pathways resulting in the formation of N-acetylglucosamine. The D isomer is a common structural unit of glycoproteins in plants, bacteria and animals; it is often the terminal sugar of an oligosaccharide group of a glycoprotein.

Identifier: GO:0006045
Synonyms: N-acetylglucosamine anabolism; N-acetylglucosamine biosynthesis; N-acetylglucosamine formation; N-acetylglucosamine synthesis
Parent terms: is a N-acetylglucosamine metabolic process; is a glucosamine-containing compound biosynthetic process
Aspect: biological process
Evidence codes: IDA direct assay

Genes annotated directly (1):
- wbpM (nucleotide sugar epimerase/dehydratase WbpM): involved in, IDA PMID:11580835
